# nuclear type mitochondrial complex I deficiency 18

Organism: Danio rerio
Source: Alliance of Genome Resources disease annotations
Evidence codes: IEA electronic annotation

A nuclear type mitochondrial complex I deficiency that has material basis in homozygous or compound heterozygous mutation in the NDUFAF3 gene on chromosome 2p21.31.

Associated genes (1):
- ndufaf3 (NADH:ubiquinone oxidoreductase complex assembly factor): implicated via orthology, IEA based on NDUFAF3 (Hsa), NdufAF3 (Dme)

Identifier: DOID:0112070
Synonyms: MC1DN18
Parent terms: is a autosomal recessive disease; is a nuclear type mitochondrial complex I deficiency
